Organism: Schizosaccharomyces pombe
Source: PomBase single-locus phenotype annotations

Genes whose perturbation gives this phenotype (1):
- elg1 (DNA replication factor C complex subunit Elg1): elg1delta (deletion, microscopy) PMID:31149897

Phenotype: abnormal DNA clamp unloading
A cell phenotype observed in the vegetative growth phase of the life cycle in which the removal of a sliding clamp such as PCNA from DNA during replication is abnormal.
Identifier: FYPO:0006922
Synonyms: abnormal DNA clamp unloading during vegetative growth
Parent terms: is a abnormal cellular process during vegetative growth
